Organism: Homo sapiens
Source: Harmonizome dataset GO Molecular Function Annotations 2015
Set type: molecular function

Genes (781):
ABCA1, ABCA10, ABCA12, ABCA13, ABCA2, ABCA3, ABCA4, ABCA5, ABCA6, ABCA7, ABCA8, ABCA9, ABCB1, ABCB10, ABCB11, ABCB4, ABCB5, ABCB6, ABCB7, ABCB8, ABCB9, ABCC1, ABCC10, ABCC11, ABCC12,
ABCC2, ABCC3, ABCC4, ABCC5, ABCC6, ABCC8, ABCC9, ABCD1, ABCD2, ABCD3, ABCD4, ABCE1, ABCF1, ABCF2, ABCF3, ABCG1, ABCG2, ABCG4, ABCG5, ABCG8, ACIN1, ACTC1, ADPRM, ADSS1, AGAP3,
AK6, ALPL, ANXA1, APPBP2, ARF1, ARF3, ARF4, ARF5, ARF6, ARFRP1, ARHGAP5, ARHGDIB, ARL1, ARL2, ARL3, ARL4C, ARL4D, ARL8A, ARL8B, ASCC3, ATAD1, ATAD2, ATAD2B, ATF7IP, ATL1,
ATL2, ATL3, ATP10A, ATP10B, ATP10D, ATP11A, ATP11B, ATP11C, ATP12A, ATP13A1, ATP13A2, ATP13A3, ATP13A4, ATP13A5, ATP1A1, ATP1A2, ATP1A3, ATP1A4, ATP1B1, ATP1B2, ATP1B3, ATP2A1, ATP2A2, ATP2A3, ATP2B1,
ATP2B2, ATP2B3, ATP2B4, ATP2C1, ATP2C2, ATP4A, ATP4B, ATP5F1A, ATP5F1B, ATP5F1C, ATP5F1D, ATP5F1E, ATP5ME, ATP5MF, ATP5MG, ATP5PB, ATP5PD, ATP5PF, ATP5PO, ATP6AP1, ATP6AP1L, ATP6V0A1, ATP6V0A2, ATP6V0A4, ATP6V0C,
ATP6V0D1, ATP6V0E1, ATP6V0E2, ATP6V1A, ATP6V1B2, ATP6V1C1, ATP6V1C2, ATP6V1D, ATP6V1E1, ATP6V1E2, ATP6V1F, ATP6V1G1, ATP6V1G2, ATP6V1G3, ATP6V1H, ATP7A, ATP7B, ATP8A1, ATP8A2, ATP8B1, ATP8B2, ATP8B3, ATP8B4, ATP9A, ATP9B,
ATRX, BBS4, BLM, BPTF, BRIP1, BTAF1, CANT1, CARNS1, CCNH, CCT8, CDC42, CDC45, CDK7, CENPE, CFTR, CGN, CGNL1, CHD1, CHD1L, CHD2, CHD3, CHD4, CHD5, CHD6, CHD7,
CHD8, CHD9, CILP, CILP2, CLPX, CLU, CRBN, DCP2, DCPS, DCTN1, DCTN2, DCTPP1, DDX1, DDX10, DDX11, DDX17, DDX18, DDX19A, DDX19B, DDX20, DDX21, DDX23, DDX24, DDX25, DDX27,
DDX28, DDX31, DDX39A, DDX39B, DDX3X, DDX3Y, DDX4, DDX41, DDX42, DDX43, DDX46, DDX47, DDX49, DDX5, DDX50, DDX51, DDX52, DDX53, DDX54, DDX55, DDX56, DDX59, DDX6, DDX60, DDX60L,
DHX15, DHX16, DHX29, DHX30, DHX32, DHX33, DHX34, DHX35, DHX36, DHX37, DHX38, DHX40, DHX57, DHX58, DHX8, DHX9, DICER1, DIRAS1, DIRAS3, DMC1, DNA2, DNAH1, DNAH10, DNAH11, DNAH12,
DNAH14, DNAH2, DNAH3, DNAH5, DNAH6, DNAH7, DNAH8, DNAH9, DNAI1, DNAI2, DNAJC27, DNAL4, DNALI1, DNHD1, DNM1, DNM1L, DNM2, DNM3, DOLPP1, DQX1, DSCC1, DUT, DXO, DYNC1H1, DYNC1I1,
DYNC1I2, DYNC1LI1, DYNC1LI2, DYNC2H1, DYNC2LI1, DYNLL1, DYNLL2, DYNLRB1, DYNLRB2, DYNLT1, DYNLT2, DYNLT3, EEF1A1, EEF1A2, EEF2, EEFSEC, EFL1, EFTUD2, EIF2S3, EIF4A1, EIF4A2, EIF4A3, EIF5, EIF5B, ENPP1,
ENPP2, ENPP3, ENPP4, ENTPD1, ENTPD2, ENTPD3, ENTPD4, ENTPD5, ENTPD6, ENTPD8, EP400, ERCC2, ERCC3, ERCC6, ERCC6L, ERCC6L2, ERCC8, FANCM, FBH1, FHIT, FIGN, FIGNL1, FXYD2, G3BP1, GBP1,
GBP2, GBP3, GBP4, GBP5, GBP6, GBP7, GEM, GET3, GFM1, GFM2, GIMAP7, GMPS, GNA11, GNA12, GNA13, GNA14, GNA15, GNAI1, GNAI2, GNAI3, GNAL, GNAO1, GNAQ, GNAS, GNAT1,
GNAT2, GNAT3, GNAZ, GNB1, GNB2, GNB3, GNB5, GNG10, GNG11, GNG3, GNG5, GNG8, GNGT1, GNGT2, GNL1, GNL2, GNL3, GNL3L, GPN1, GSPT1, GSPT2, GTF2F2, GTF2H1, GTF2H3, GTF2H4,
GTPBP1, GTPBP10, GTPBP2, GTPBP3, GTPBP4, GUF1, HBS1L, HELB, HELLS, HELQ, HELZ2, HFM1, HLTF, HSP90AA1, HSPA5, HSPA6, HSPA8, HSPD1, IDE, IFIH1, IFT22, IFT27, IGHMBP2, INO80, ITPA,
KATNA1, KATNAL1, KATNAL2, KATNB1, KIF11, KIF12, KIF13A, KIF13B, KIF14, KIF15, KIF16B, KIF17, KIF18A, KIF18B, KIF19, KIF1A, KIF1B, KIF1C, KIF20A, KIF20B, KIF21A, KIF21B, KIF22, KIF23, KIF24,
KIF25, KIF26A, KIF26B, KIF27, KIF2A, KIF2B, KIF2C, KIF3A, KIF3B, KIF3C, KIF4A, KIF4B, KIF5A, KIF5B, KIF5C, KIF6, KIF7, KIF9, KIFC1, KIFC2, KIFC3, KLC1, KLC2, KLC3, KLC4,
LHPP, LONP1, LONP2, LONRF1, LONRF2, LONRF3, LRRK2, LSG1, MACF1, MCM2, MCM3, MCM4, MCM5, MCM6, MCM7, MCM8, MCM9, MDN1, MFN1, MFN2, MLH1, MLH3, MNAT1, MOV10, MOV10L1,
MRAS, MRE11, MSH2, MSH3, MSH4, MSH5, MSH6, MT-ATP6, MT-ATP8, MTG1, MTG2, MTIF2, MTREX, MX1, MX2, MYH1, MYH10, MYH11, MYH13, MYH14, MYH15, MYH2, MYH3, MYH4, MYH6,
MYH7, MYH7B, MYH8, MYH9, MYL3, MYL6, MYL6B, MYO10, MYO15A, MYO16, MYO18A, MYO18B, MYO19, MYO1A, MYO1B, MYO1C, MYO1D, MYO1E, MYO1F, MYO1G, MYO3A, MYO3B, MYO5A, MYO5B, MYO5C,
MYO6, MYO7A, MYO7B, MYO9A, MYO9B, NAV2, NBN, NKIRAS1, NKIRAS2, NOA1, NSF, NTPCR, NUDT1, NUDT10, NUDT11, NUDT12, NUDT14, NUDT15, NUDT16, NUDT16L1, NUDT18, NUDT2, NUDT3, NUDT4, NUDT5,
NUDT7, NUDT9, OLA1, OPA1, PCYOX1, PEX1, PEX6, PHOSPHO1, PICK1, PIF1, PMS1, PMS2, POLQ, PPA1, PPA2, PRUNE1, PRUNE2, PSMC1, PSMC2, PSMC3, PSMC4, PSMC5, PSMC6, PSMD6, PTPA,
RAB10, RAB11A, RAB11B, RAB12, RAB13, RAB14, RAB15, RAB17, RAB18, RAB19, RAB1A, RAB1B, RAB20, RAB21, RAB22A, RAB23, RAB24, RAB25, RAB26, RAB27A, RAB27B, RAB28, RAB29, RAB2A, RAB2B,
RAB30, RAB31, RAB32, RAB33A, RAB33B, RAB34, RAB35, RAB36, RAB37, RAB38, RAB39A, RAB39B, RAB3A, RAB3B, RAB3C, RAB3D, RAB40A, RAB40AL, RAB40B, RAB40C, RAB41, RAB42, RAB43, RAB4A, RAB4B,
RAB5A, RAB5B, RAB5C, RAB6A, RAB6B, RAB6C, RAB7A, RAB8A, RAB8B, RAB9A, RAB9B, RABL2A, RABL2B, RABL3, RAC1, RAC2, RAC3, RAD50, RAD51, RAD51B, RAD51C, RAD51D, RAD54B, RAD54L, RAD54L2,
RALA, RALB, RALBP1, RAN, RAP1A, RAP1B, RAP1GAP, RAP2A, RASD1, RASD2, RASEF, RASL10A, RBBP4, RECQL, RECQL4, RECQL5, REM2, RERG, RFC1, RFC2, RFC3, RFC4, RFC5, RHEB, RHOA,
RHOB, RHOBTB3, RHOD, RHOF, RHOG, RHOJ, RHOQ, RHOT1, RHOT2, RHOU, RIGI, RIT2, RND1, RND2, RND3, RNF112, RNF213, RNGTT, RRAD, RRAGA, RRAGB, RRAGC, RRAGD, RRAS, RRAS2,
RSF1, RTEL1, RUVBL1, RUVBL2, SAR1B, SEPTIN4, SEPTIN5, SEPTIN9, SETX, SHPRH, SKIC2, SLC25A42, SMARCA1, SMARCA2, SMARCA4, SMARCA5, SMARCAD1, SMARCAL1, SMC1A, SMC3, SNRNP200, SPAST, SRCAP, SRP54, SRPRA,
STARD9, SUPV3L1, SWSAP1, TAP1, TAP2, TAPBP, TBCC, TCIRG1, TDRD12, TDRD9, THTPA, TNNT3, TOP1, TOP1MT, TOP2A, TOP2B, TOR1A, TOR1B, TOR3A, TRIM23, TRPM2, TTF2, TUBA1A, TUBA1B, TUBA1C,
TUBA3E, TUBA4A, TUBAL3, TUBB, TUBB1, TUBB2A, TUBB2B, TUBB3, TUBB4A, TUBB4B, TUBB6, TUBB8, TUBD1, TUBE1, TUBG1, TUBG2, TUFM, TWNK, UPF1, VCP, VPS4A, VPS4B, VWA8, WRN, WRNIP1,
XRCC2, XRCC3, XRCC5, XRCC6, YTHDC2, ZRANB3

Gene list: pyrophosphatase activity
Catalysis of the hydrolysis of a pyrophosphate bond between two phosphate groups, leaving one phosphate on each of the two fragments. (Gene Ontology, GO_0016462)
Link: http://amigo.geneontology.org/amigo/term/GO:0016462
